Set3 complex
Homo sapiens, Enrichr library Jensen COMPARTMENTS

Set type: proteins located in a subcellular compartment
Resource: http://compartments.jensenlab.org/

Genes (240):
ADGRG2, AKAP8L, AKT1, ALDH1A1, ANAPC7, ANKRD11, ANKRD12, AR, ATF7IP, BANCR, BCL9L, BCOR, BEX1, BGLAP, BMAL1, BTD, CALML4, CBFA2T2, CBFA2T3, CCAR2, CCND1, CCNDBP1, CDK5R2, CDKN1A, CDKN1B,
CDKN2B, CHAF1B, CIMAP2, CLOCK, CORO2A, CREB3, CSNK1G1, CTBP1, CTDSP2, DCAF8, DIDO1, DLEU2, DNMT1, DNMT3A, DNMT3B, DTWD1, DUSP13B, DUSP14, EGFR, EID1, EMD, EP300, EZH2, FBXL3, FEM1C,
FGF21, FOS, FOXO1, FOXO6, FXN, GABRE, GAS5-AS1, GATA2, GDF11, GH1, GKN2, GRHL1, GTF2B, GTF2I, GTF3C3, H4C1, H4C11, H4C12, H4C13, H4C14, H4C15, H4C16, H4C2, H4C3, H4C4,
H4C5, H4C6, H4C8, H4C9, HAT1, HDAC1, HDAC10, HDAC11, HDAC2, HDAC3, HDAC4, HDAC5, HDAC6, HDAC7, HDAC8, HDAC9, HHIP, HIPK2, HIRA, HNF4A, HSA-MIR-1236-3P, HSA-MIR-130A-3P, HSA-MIR-15A-5P, HSA-MIR-193A-3P, HSA-MIR-200B-3P,
HSA-MIR-26A-5P, HSA-MIR-30D-5P, HSA-MIR-335-5P, HTT, IDI1, IFI27, IFI6, IFRD1, IL1B, IL6, INPP5E, IRF8, JDP2, JPX, JUN, KAT2A, KAT2B, KAT5, KAT6A, KAT7, KAT8, KDM1A, KDM6B, KDM7A, KLF4,
KLF6, L3MBTL2, LCMT1, LCOR, LFNG, LGALS4, MACROH2A2, MAGEA2, MAGEA2B, MATN3, MBD1, MDS2, MECP2, MED16, MED31, MEF2A, MEF2C, MEF2D, METTL3, MIR217, MIR326, MTA1, MYC, NANOS1, NCOR1,
NCOR2, NCR3LG1, NFKB1, NFKBIA, NHS, NKAP, NKAPL, NR0B2, NR2C1, NR2E1, NR4A2, NRIP1, NUDC, NUDT21, NXPE2, NXPE4, OTUD5, PCF11, PDCD5, PEG3, PHLPP1, PIAS1, PITX2, PPARG, PPME1,
PPP1R16B, PPP4C, PPP4R1, PRMT5, PRMT7, PSMC1, RBBP4, RBM15, RELA, RIF1, RORC, RUNDC3A, RUNX1, RUNX2, SC5D, SENP1, SETD1A, SETD2, SIAH2, SIKE1, SIRT1, SIRT2, SIRT6, SIRT7, SIX1,
SLC5A8, SMAD2, SNAI1, SNHG14, SOX8, SPINK2, SPRY4, STAT1, STAT3, SUMO1, SUV39H1, TAF1, TAF9, TBL1X, TBL1XR1, TBL1Y, TBX1, TBX15, TBX4, TBX6, TGFB1, THAP7, THRB, TLE1, TLE4,
TLK2, TNF, TP53, ULBP1, USP28, VDR, VGLL1, VSTM2A, WFDC2, WIF1, YAF2, YY1, ZBTB7B, ZBTB7C, ZNF148
